Disease: Gerstmann-Straussler-Scheinker syndrome
Species: Homo sapiens
Database: Orphanet rare diseases and associated genes
Description: A rare inherited human prion disease characterized by adult onset of slowly progressive cerebellar ataxia, with dementia developing relatively late in the disease course (classic ataxic phenotype). Patients may present with gait disturbances and frequent falls, dysarthria, dysphagia, nystagmus, dysmetry, and eventually pancerebellar syndrome, myoclonus, spasticity, severe dementia, and mutism. The disease is invariably fatal after five years on average. Neuropathological hallmark is the presence of numerous multicentric prion protein plaques in the cerebral and cerebellar cortex.
Identifier: ORPHA:356
Parent terms: is a Inherited human prion disease

Associated genes (1):
- PRNP (prion protein (Kanno blood group)): disease-causing germline mutation(s), PMID:20301407
